Organism: Homo sapiens
Source: Enrichr library DisGeNET
Set type: genes associated with a disease
Resource: https://www.disgenet.org

Genes (94):
CXCR5, YWHAZ, GPANK1, C3, CCL2, HLA-A, MAP3K5, CTLA4, PTPRU, TCF19, ABCA1, CFH, FN1, NOS3, CIC, HLA-DRB1, PSORS1C1, HCG21, KRT20, HLA-DRB3, APOE, LRP2, UCHL1, NQO1, LINC01193,
THY1, REN, CXCL10, ACE, IGAN1, P3H4, IL1B, PTGER3, PECAM1, C5AR1, HRAS, MS4A1, BTNL2, PRKCB, PLB1, STAT4, TSBP1, SPARC, PTER, TRPC6, C7, CD40, GAA, LRPAP1, IFI27,
RHOA, SMAD7, CIB1, TNFRSF12A, HLA-DQA1, PLA2G1B, SERPINE1, PLA2R1, PRKCA, APOA1, CLU, CCR6, PLA2G2A, NPHS2, IFNG, HPSE, TGFB2, CDKN1B, VEGFA, SYNPO, JAK3, PRRC2A, CLCN5, NPHS1, ACTN4,
RNF5, EHMT2, TNF, TBXAS1, DIANPH, ALB, PLA2G6, NES, EGFL8, PDGFC, MMP9, THSD7A, AGT, PRKCD, MME, PDLIM2, PLG, HELT, A2M

Set: Membranous glomerulonephritis
